Disease: immunodeficiency 127
Species: Homo sapiens
Database: Rat Genome Database disease ontology annotations
Description: A primary immunodeficiency disease that is characterized by increased susceptibility to recurrent pulmonary infection with Mycobacterium tuberculosis and that has material basis in homozygous mutation in the TNF gene on chromosome 6p21.
Identifier: DOID:0061092
Synonyms: IMD127; Immunodeficiency 127, mycobacteriosis, autosomal recessive
Parent terms: is a autosomal recessive disease; is a primary immunodeficiency disease
Evidence codes: IAGP association of genotype and phenotype

Genes annotated directly (2):
- THOC2 (THO complex subunit 2): IAGP from ClinVar
- TNF (tumor necrosis factor): IAGP from ClinVar | susceptibility, IAGP from OMIM
